# MAP kinase phosphatase activity

Organism: Dictyostelium discoideum
Source: Gene Ontology annotations
Aspect: molecular function
Evidence codes: IDA direct assay

Catalysis of the reaction: a phosphorylated MAP kinase + H2O = a MAP kinase + phosphate.

Genes annotated directly (1):
- DDB_G0277071 (hypothetical protein): enables, IDA (has input erkA; part of defense response to bacterium) PMID:19748467

Further genes annotated to more specific terms (5):
DDB_G0273199, DDB_G0273729, DDB_G0285449, DDB_G0292880, mkpA

Identifier: GO:0033549
Synonyms: MAPK phosphatase activity
Parent terms: is a phosphoprotein phosphatase activity
Child terms with annotated genes: MAP kinase tyrosine/serine/threonine phosphatase activity (6); MAP kinase tyrosine phosphatase activity (4)
